Organism: Homo sapiens
Source: Enrichr library Rare Diseases AutoRIF ARCHS4 Predictions
Set type: genes associated with a disease
Resource: https://amp.pharm.mssm.edu/geneshot/

Genes (200):
C6, SLC38A3, TMT1A, SERPINA7, ITIH1, APOA5, C3, C8A, AGXT, POR, SERPINA5, ASGR1, SERPINF1, FGFR4, PC, PAH, APOC3, FGL1, HPX, C4B, RNF128, PROC, APOH, AKR1C4, CYP4F2,
UGT2B7, SELENOP, AOX1, NR1I2, AADAC, CFHR3, C5, F10, GJB1, CPB2, SERPINC1, HGFAC, SLC2A2, UROC1, SLC39A5, SERPINA1, ADH1A, AGXT2, LRP5, SERPINA11, ORM1, TMEM37, FMO5, SLC22A1, ITIH3,
C2, TMEM127, PIPOX, H6PD, ENTPD5, C4A, UGT2B4, C8B, ZSWIM8, ARHGEF11, INHBC, PRODH2, TMEM176B, SLC17A4, MAOB, ABCC6, A2M, MTARC2, OTC, NR1H4, NR0B2, CYP2C9, RGN, RAB17, C3P1,
CFHR5, ACSM2B, MLXIPL, HPR, CREB3L3, ARHGEF10L, AMBP, APOC4-APOC2, ACSM2A, APOC1, PCK1, ADH4, FGB, SLC39A14, FOXP4, SEMA4G, ITIH2, TDO2, CYP2E1, ARG1, SERPINA4, HSD17B6, EPHX2, SLC5A9, UGT2B10,
CYP4F12, HGD, SERPINA10, MYORG, CYP27A1, SAA4, TAT, AGT, PLGLB2, TGOLN2, C1RL, CFB, SEC16B, ECHDC2, MTND4P20, MAT1A, ADH6, CYP2D6, SARDH, ASGR2, FGA, HNF4A, SLC22A7, F11, FGG,
F2, RP11-903H12.5, KHK, SERPINF2, DPYS, ALB, FTCD, PON1, CYP2C8, CFI, ALDH4A1, HAO1, SDS, C2orf72, UGT1A4, GYS2, LDHD, EHHADH, RP11-407N17.3, ANG, FABP1, MBL2, ACSM5, SLC28A1, CFHR2,
GLYCTK, CES2, F5, F7, MTTP, VTN, HPN, SLC25A47, AHSG, ATRN, RBP4, GCKR, ANGPTL3, AGFG2, ABCG8, SERPIND1, PPP6R2, MST1, RP5-966M1.6, A1CF, TMPRSS6, SMLR1, SERPINA3, HPD, SLC38A4,
PCK2, ITIH4, CYP2C18, HP, G6PC1, F9, ABCB11, RRBP1, NUCB1, ACOX2, C4BPA, RXRA, SLCO1B1, ABCG5, EPHX1, KNG1, ORM2, TM4SF5, TF, APOC2, CYP4A11, MST1P2, GC, PLG, TMEM176A

Gene list: Macroglossia
